# mmu-miR-3473c

Organism: Mus musculus
Source: Enrichr library miRTarBase 2017
Set type: experimentally supported targets of a microRNA
Resource: http://mirtarbase.mbc.nctu.edu.tw/

Genes (177):
Tmem132b, Tmem242, Dph3, Slc5a3, Gpi1, Aqp7, Dcaf12l2, Brip1, Cdk9, Rbm8a, Zfp1, Lhfpl3, Ggps1, Rbm14, Bri3bp, Nup133, Slc22a15, Sap18, Tspan15, F9, Mucl3, Hhex, Atxn7, Rbm34, Otop1,
Rasd2, Tbl1xr1, Als2cl, Tbc1d24, Sox9, Grap, Itgam, Pm20d2, Ociad2, Pttg1, Atrn, Mpg, Spc24, Nphs1, Asxl2, Fam199x, Sh3bgrl, Mfsd2b, Mpv17, Chic1, ZNF790, Rnf168, Pla2g4b, Zyg11b, Dph5,
Clec4a2, Tacc1, Dpy19l1, ZNF839, C1ORF216, Rnf139, Zfp202, Lancl1, S1pr5, Mlxip, Rps6kb1, Ntrk2, Rcan2, Shc4, Riok2, Ndrg1, E4f1, St6galnac1, Hlcs, Atpaf2, Olig3, Ddx27, Spon1, Adarb2, Axl,
Fbxl16, C1ORF116, HLA-A, Myo18b, Hemk2, Tbx5, Ankrd40, Tmem238, Ndrg2, Dqx1, Bace1, Clptm1, Xrcc2, Camk2n1, Ubtf, Idua, Celf5, Pgm5, Reep3, Epb41l1, Spef1, Thap1, Ssr1, Nr2f2, Lhx5,
Lyrm9, Rock2, Afmid, Wdr59, Naip1, Sema3e, Rs1, Ddo, Pcdh20, Ncoa7, Nipal4, Slc43a2, Esf1, Aqp3, Tradd, Rsad1, Mbp, ZNF471, Chrna1, Fam81a, Exoc8, Rab11fip1, Ptgfr, Medag, Slamf8,
Cnr2, Banp, Magt1, Sdc4, Prkag3, Dkk2, Rph3a, Emx2, Rabggta, Moap1, Ccdc32, Nrg3, Mylk2, Alkbh1, Dhdh, Rasgrp3, Alox8, Cytip, Nf2, Galnt13, Slc4a8, Apold1, Agap1, Nol11, ERVFRD-1,
Nav2, Btrc, Mysm1, Kctd1, Slc26a2, Golga7b, Ror2, Ccdc148, Rad52, Ccr9, C19ORF66, Uba1, Baz2a, Zbtb9, Atp2b2, Mafk, Dcaf4, Gpr157, Rnase4, Nif3l1, Sri, Rsad2, Coro2a, Adm, Tmem8b,
Kcnn1, Plxnb1
